Highly expressed in iPSC amniotic fluid
Mus musculus, miEAA, Cellular miRNAome Highly expressed mature

microRNAs (11):
mmu-miR-10b-5p, mmu-miR-148a-3p, mmu-miR-181a-5p, mmu-miR-191-5p, mmu-miR-21a-5p, mmu-miR-26a-5p, mmu-miR-302a-5p, mmu-miR-302b-3p, mmu-miR-92a-3p, mmu-miR-92b-3p, mmu-miR-99b-5p
